microRNA set: DNA Synthesis
Species: Homo sapiens
Database: miEAA, TAM Function precursor

microRNAs (2):
- hsa-mir-149
- hsa-mir-22
